GO term: U6 snRNP
Species: Drosophila melanogaster
Database: Gene Ontology annotations
Description: A ribonucleoprotein complex that contains small nuclear RNA U6, the Lsm2-8 heptameric ring complex, as well as several proteins that are unique to the U6 snRNP, most of which remain associated with the U6 snRNA both while the U6 snRNP is free or assembled into the U4/U6 snRNP or into a series of spliceosomal complexes.
Identifier: GO:0005688
Synonyms: snRNP U6
Parent terms: is a spliceosomal snRNP complex
Aspect: cellular component
Evidence codes: IBA biological aspect of ancestor; IEA electronic annotation; ISS sequence or structural similarity; NAS non-traceable author statement

Genes annotated directly (10):
- CG2021 (uncharacterized protein): part of, NAS PMID:10908584; IEA; IBA
- LSm7 (Like Sm 7): part of, IBA; ISS PMID:10908584
- snRNA:U6:96Ab (small nuclear RNA U6 at 96A b): part of, IEA; ISS PMID:10908584
- snRNA:U6:96Aa (small nuclear RNA U6 at 96A a): part of, IEA; ISS PMID:10908584
- snRNA:U6:96Ac (small nuclear RNA U6 at 96A c): part of, IEA; ISS PMID:10908584
- CG6610 (uncharacterized protein): part of, IBA
- CG17768 (uncharacterized protein): part of, IBA
- CG9344 (uncharacterized protein): part of, NAS PMID:10908584; IBA
- LSm3 (Like Sm 3): part of, IEA; ISS PMID:10908584
- CG10418 (uncharacterized protein): part of, NAS PMID:10908584; IBA
